# tRNA guanylyltransferase activity

Organism: Drosophila melanogaster
Source: Gene Ontology annotations
Aspect: molecular function
Evidence codes: IBA biological aspect of ancestor; IEA electronic annotation; ISS sequence or structural similarity

Catalysis of the posttranscriptional addition of a guanyl residue to the 5' end of a tRNA molecule; observed for His tRNAs.

Genes annotated directly (1):
- THG (tRNA-histidine guanylyltransferase): enables, IEA; ISS; IBA

Identifier: GO:0008193
Parent terms: is a RNA guanylyltransferase activity; is a catalytic activity, acting on a tRNA
